# CUAGGGA

Organism: Rattus norvegicus
Source: miEAA, miRBase Seed family mature

microRNAs (1):
rno-miR-146b-3p
